GO term: lung ciliated cell differentiation
Species: Rattus norvegicus
Database: Gene Ontology annotations
Description: The process in which a relatively unspecialized cell acquires specialized features of a lung ciliated cell. A lung ciliated cell is a specialized lung epithelial cell that contains cilia for moving substances released from lung secretory cells.
Identifier: GO:0061141
Parent terms: is a lung epithelial cell differentiation; is a multi-ciliated epithelial cell differentiation
Aspect: biological process
Evidence codes: ISO sequence orthology

Genes annotated directly (1):
- Nfib (nuclear factor I/B): involved in, ISO
